Organism: Homo sapiens
Source: GenCC gene-disease validity submissions

Genes (1):
- NUS1 (NUS1 dehydrodolichyl diphosphate synthase subunit): limited (autosomal recessive, Ambry Genetics); limited (autosomal recessive, Labcorp Genetics (formerly Invitae)) PMID:25066056; strong (autosomal recessive, PanelApp Australia) PMID:25066056 PMID:29100083

Disease: congenital disorder of glycosylation, type Iaa
Identifier: MONDO:0014904
